Structure: testis
Organism: Drosophila melanogaster
Source: Alliance of Genome Resources curated wild-type expression
Further genes annotated only to more specific terms: 1279
Tube of the male reproductive system connected to the seminal vesicle at the basal end. It is a tube 1.9mm long and 90-100 micrometers in diameter, with the basal half helically coiled and the distal half forming a freely extended arc. The coiled portion is spirally wound twice around a center occupied by the testicular duct and the distal portion of the seminal vesicle. The wall of the testis consists of two very thin layers containing widely spaced nuclei: an inner sheath and an outer sheath composed of small flattened polygonal cells that contain yellow pigment granules. The development of germline cells takes place in the testis.
Identifier: FBbt:00004928
Parent terms: is a gonad; is a male-specific anatomical entity; part of adult; part of male reproductive system
Child terms with annotated genes: waste bag (1); spermatozoon (1150); testis sheath (19); germinal proliferation center (76); somatic cell of testis (94); male germline cyst (382); male fusome (2)

Genes expressed here (387):
- Acam: (adult stage, western) PMID:16750900
- achi: (adult stage, RT-PCR) PMID:12756169; (adult stage, northern) PMID:12756169; 1 more
- Adgf-A2: (adult stage, northern) PMID:10967093
- alpha-Spec: (adult stage, immunohistochemistry) PMID:15238523
- alphaKap4: (adult stage, RT-PCR) PMID:22160828
- alphaTub84B: (adult stage, in situ reporter) PMID:8065369
- alphaTub85E: (adult stage, northern) PMID:2492961; (spermatogenesis, northern) PMID:2492961; 2 more
- aly: (adult stage, immunohistochemistry) PMID:17403774; (adult stage, RT-PCR) PMID:28094344
- Apl: (adult stage, RT-PCR) PMID:29459709
- apt: (adult stage, immunohistochemistry) PMID:26993259; (adult stage, in situ reporter) PMID:26993259
- arm: (adult stage, immunohistochemistry) PMID:15238523; (adult stage, RT-PCR) PMID:28094344
- Arp53D: (spermatogenesis, northern) PMID:8064864; (adult stage, northern) PMID:8064864
- Arr1: (adult stage, RT-PCR) PMID:8901571; (spermatogenesis, RT-PCR) PMID:8901571
- asun: (adult stage, northern) PMID:9799434
- ATP7: (adult stage, in situ reporter) PMID:18321764
- Atx2 (Ataxin-2): (adult stage, western) PMID:27833845
- aub: (adult stage, northern) PMID:9927466
- aust: (third instar larval stage, RT-PCR) PMID:18268101; (adult stage, RT-PCR) PMID:18268101
- bab1: (adult stage, in situ reporter) PMID:21425087; (larval stage, in situ reporter) PMID:12324949
- Baldspot: (adult stage, northern) PMID:17666430
- bam: (adult stage, northern) PMID:2279698; (spermatogenesis, northern) PMID:2279698; 1 more
- beat-Vc: (pupal stage, in situ reporter) PMID:33542237
- betaTub56D: (adult stage, western) PMID:1903298
- betaTub60D (beta-Tubulin at 60D): (adult stage, RNA in situ) PMID:2492243; (pupal stage, RNA in situ) PMID:2492243
- betaTub85D: (spermatogenesis, northern) PMID:6210197; (adult stage, northern) PMID:6210197; 1 more
- BHD: (spermatogenesis, in situ reporter) PMID:23799055; (adult stage, in situ reporter) PMID:23799055
- BigH1: (adult stage, immunohistochemistry) PMID:29241545; (adult stage, western) PMID:24055651
- blanks: (adult stage, RT-PCR) PMID:21300896; (adult stage, RT-PCR) PMID:21912621; 1 more
- bol: (adult stage, northern) PMID:8657280; (spermatogenesis, northern) PMID:8657280
- bond: (adult stage, RT-PCR) PMID:26369287; (adult stage, in situ reporter) PMID:26369287; 1 more
- bru1: (adult stage, northern) PMID:9334316
- Bruce: (adult stage, RT-PCR) PMID:28094344
- C1GalTA: (adult stage, RT-PCR) PMID:18824562
- CAH5: (adult stage, RT-PCR) PMID:25251222
- Cat: (larval stage, immunohistochemistry) PMID:15101064; (adult stage, immunohistochemistry) PMID:15101064; 29 more
- cdi (center divider): (adult stage, RT-PCR) PMID:15169836
- Cdlc2 (Cytoplasmic dynein light chain 2): (adult stage, RT-PCR) PMID:18653731
- Cf2: (adult stage, RT-PCR) PMID:1411512; (spermatogenesis, RT-PCR) PMID:1411512
- CG10252: (adult stage, RNA in situ) PMID:20010932
- CG10298: (adult stage, immunohistochemistry) PMID:19309003; (adult stage, western) PMID:19309003; 1 more
- CG10345: (third instar - cleared gut stage, RNA in situ) PMID:21948708; (wandering third instar larval stage, RNA in situ) PMID:21948708
- CG10527: (adult stage, immunohistochemistry) PMID:20833126
- CG10561: (adult stage, dot blot) PMID:2874495
- CG10748: (adult stage, RNA in situ) PMID:30249207; (spermatogenesis, in situ reporter) PMID:30249207; 2 more
- CG10749: (spermatogenesis, RNA in situ) PMID:30249207; (adult stage, RNA in situ) PMID:30249207; 2 more
- CG11700: (adult stage, RT-PCR) PMID:22135190
- CG12104: (adult stage, RT-PCR) PMID:25464903
- CG12861 (uncharacterized protein): (adult stage, RNA in situ) PMID:20010932
- CG13245: (adult stage, RNA in situ) PMID:20010932
- CG13946: (adult stage, RT-PCR) PMID:25251222
- CG1409: (adult stage, RNA in situ) PMID:30249207; (spermatogenesis, RNA in situ) PMID:30249207
- CG17140: (adult stage, western) PMID:15886041
- CG17450: (adult stage, RT-PCR) PMID:18653731
- CG17917: (adult stage, RT-PCR) PMID:19309003; (adult stage, RT-PCR) PMID:25251222
- CG18558: (adult stage, RNA in situ) PMID:18985719
- CG18628: (adult stage, RNA in situ) PMID:20010932
- CG30356: (adult stage, RT-PCR) PMID:25464903
- CG31141: (adult stage, RNA in situ) PMID:18804373
- CG32457: (adult stage, RT-PCR) PMID:25251222
- CG32819: (adult stage, RT-PCR) PMID:18653731
- CG32820: (adult stage, RT-PCR) PMID:18653731
- CG3803: (spermatogenesis, RNA in situ) PMID:30249207; (adult stage, RNA in situ) PMID:30249207
- CG3829: (third instar - cleared gut stage, RNA in situ) PMID:21948708; (wandering third instar larval stage, RNA in situ) PMID:21948708
- CG3927: (adult stage, RNA in situ) PMID:20010932
- CG42827: (adult stage, RT-PCR) PMID:25251222
- CG42828: (adult stage, RT-PCR) PMID:25251222
- CG4456: (adult stage, northern) PMID:2454316; (spermatogenesis, northern) PMID:2454316
- CG44774: (adult stage, transcript expression) PMID:25544562
- CG5359: (adult stage, RNA in situ) PMID:30249207; (spermatogenesis, RNA in situ) PMID:30249207
- CG6191: (adult stage, in situ reporter) PMID:12324946
- CG6340: (adult stage, in situ reporter) PMID:12324946
- CG7054: (adult stage, RT-PCR) PMID:19309003
- CG7227: (third instar - cleared gut stage, RNA in situ) PMID:21948708; (wandering third instar larval stage, RNA in situ) PMID:21948708
- CG7276: (spermatogenesis, RNA in situ) PMID:30249207; (adult stage, RNA in situ) PMID:30249207
- CG7556: (spermatogenesis, RNA in situ) PMID:30249207; (adult stage, RNA in situ) PMID:30249207
- CG8349: (adult stage, RT-PCR) PMID:15084455; (adult stage, RNA in situ) PMID:15084455
- CG8708: (adult stage, RT-PCR) PMID:18824562
- CG9308: (adult stage, immunohistochemistry) PMID:22554671
- chinmo: (adult stage, immunohistochemistry) PMID:20412771
- cnn: (spermatogenesis, western) PMID:9548723; (adult stage, northern) PMID:9548723; 1 more
- CNT1: (adult stage, in situ reporter) PMID:36105362
- coil: (third instar larval stage, immunohistochemistry) PMID:19158395
- comr: (adult stage, mass spec) PMID:17403774
- Cp110: (pupal stage, western) PMID:24297749
- crq (croquemort): (wandering third instar larval stage, RNA in situ) PMID:21948708; (third instar - cleared gut stage, RNA in situ) PMID:21948708
- Cul3: (adult stage, RT-PCR) PMID:17880263
- cup: (spermatogenesis, western) PMID:9118812; (adult stage, western) PMID:9118812
- CycA: (adult stage, RNA in situ) PMID:20010932; (adult stage, RNA in situ) PMID:15084455
- CycB: (larval stage, northern) PMID:2564167; (spermatogenesis, RNA in situ) PMID:30249207; 3 more
- CYLD: (adult stage, immunohistochemistry) PMID:17553907
- Cyp40: (adult stage, western) PMID:33176138
- cype: (third instar larval stage, in situ reporter) PMID:11514451; (adult stage, in situ reporter) PMID:11514451
- da: (spermatogenesis, western) PMID:8217842; (adult stage, western) PMID:8217842
- dbf: (adult stage, RT-PCR) PMID:31645358
- DCTN1-p150: (spermatogenesis, northern) PMID:7593168; (adult stage, northern) PMID:7593168
- Ddc: (adult stage, transcript expression) PMID:2874495
- Desat1: (adult stage, RT-PCR) PMID:19829381
- Dhc16F: (adult stage, northern) PMID:8186464
- Dhc36C: (adult stage, northern) PMID:8186464
- Dhc62B: (adult stage, northern) PMID:8186464
- Dhc64C: (adult stage, northern) PMID:8186464
- Dhc98D: (adult stage, northern) PMID:8186464
- Dhod: (spermatogenesis, RNA in situ) PMID:7854318; (adult stage, RNA in situ) PMID:7854318
- Dic61B: (adult stage, RT-PCR) PMID:22145020
- didum: (adult stage, northern) PMID:9839940
- dj: (spermatogenesis, northern) PMID:9232593; (adult stage, northern) PMID:9232593; 5 more
- djl: (adult stage, RT-PCR) PMID:16477641; (spermatogenesis, RT-PCR) PMID:16477641
- dlg1: (adult stage, immunohistochemistry) PMID:1651169; (spermatogenesis, immunohistochemistry) PMID:1651169
- Dnah3: (adult stage, RT-PCR) PMID:30774648
- Dp: (third instar larval stage, RNA in situ) PMID:8537434
- dpp: (adult stage, RT-PCR) PMID:14973292
- Dpy-30L1: (adult stage, in situ reporter) PMID:18588663
- Dref: (adult stage, immunohistochemistry) PMID:19136464
- dsb: (wandering third instar larval stage, RNA in situ) PMID:21948708; (third instar - cleared gut stage, RNA in situ) PMID:21948708
- dsx: (adult stage, in situ reporter) PMID:24991959; (third instar larval stage, in situ reporter) PMID:20454565; 1 more
- ecd (ecdysoneless): (adult stage, immunohistochemistry) PMID:15128659; (third instar larval stage, immunohistochemistry) PMID:15128659
- EcR: (adult stage, immunohistochemistry) PMID:21507325
- Egfr: (larval stage, RNA in situ) PMID:3093080
- eIF4A: (adult stage, in situ reporter) PMID:17888422; (spermatogenesis, in situ reporter) PMID:17888422
- eIF4E1: (adult stage, western) PMID:22833128
- eIF4E3: (adult stage, western) PMID:22833128
- eIF4G1: (adult stage, RNA in situ) PMID:17611222; (spermatogenesis, RNA in situ) PMID:17611222
- elfless (elfless): (adult stage, in situ reporter) PMID:19077536; (adult stage, RT-PCR) PMID:19077536
- emp: (wandering third instar larval stage, RNA in situ) PMID:21948708; (third instar - cleared gut stage, RNA in situ) PMID:21948708
- enc: (spermatogenesis, immunohistochemistry) PMID:11044391; (adult stage, immunohistochemistry) PMID:11044391
- EndoGI: (larval stage, immunohistochemistry) PMID:21055464
- eRF3: (adult stage, western) PMID:9556329
- esc: (adult stage, immunohistochemistry) PMID:12756169
- exu: (spermatogenesis, immunohistochemistry) PMID:1752438; (adult stage, immunohistochemistry) PMID:1752438
- faf: (larval stage, immunohistochemistry) PMID:1295747; (spermatogenesis, immunohistochemistry) PMID:1295747; 4 more
- Fas3: (adult stage, immunohistochemistry) PMID:15238523
- FDY: (adult stage, RT-PCR) PMID:26385968
- Fer1HCH: (adult stage, RT-PCR) PMID:20565922; (day 3 of adulthood, RT-PCR) PMID:20565922
- Fer2LCH: (adult stage, RT-PCR) PMID:20565922; (day 3 of adulthood, RT-PCR) PMID:20565922
- Fer3HCH: (adult stage, microarray) PMID:16571656; (day 3 of adulthood, RT-PCR) PMID:20565922; 1 more
- fest: (adult stage, RNA in situ) PMID:22252300; (adult stage, in situ reporter) PMID:26443637
- Fmr1: (third instar larval stage, immunohistochemistry) PMID:12460546; (adult stage, immunohistochemistry) PMID:15183715; 2 more
- Fs: (adult stage, RNA in situ) PMID:19241394
- Fuca: (adult stage, RT-PCR) PMID:18556148
- fzo: (adult stage, RNA in situ) PMID:15084455
- fzr2: (adult stage, RT-PCR) PMID:12194827; (pupal stage, RT-PCR) PMID:12194827
- Galphaf: (adult stage, RT-PCR) PMID:18387173
- Galphao: (adult stage, RT-PCR) PMID:18387173
- Galphaq: (adult stage, RT-PCR) PMID:8901571; (adult stage, RT-PCR) PMID:18387173; 1 more
- gbb: (adult stage, RT-PCR) PMID:14973292
- GC1: (adult stage, RT-PCR) PMID:23850633
- GC2: (adult stage, RT-PCR) PMID:23850633
- gce: (adult stage, RT-PCR) PMID:21968404
- Gcn5: (day 1 of adulthood, RNA in situ) PMID:20440302
- gdl: (adult stage, northern) PMID:2497054
- gish: (adult stage, RT-PCR) PMID:28720768
- GlcAT-S: (adult stage, in situ reporter) PMID:22252300
- Gld2 (GLD2 poly(A) polymerase): (adult stage, western) PMID:21427144
- glob1: (third instar larval stage, immunohistochemistry) PMID:26426154
- gudu: (adult stage, RT-PCR) PMID:24055424
- hang: (adult stage, in situ reporter) PMID:12324946
- HDAC1: (day 1 of adulthood, RNA in situ) PMID:20440302
- heca: (embryonic stage 17, in situ reporter) PMID:8575315; (third instar larval stage, in situ reporter) PMID:8575315; 1 more
- Hen1: (adult stage, RT-PCR) PMID:17604629
- His3: (adult stage, immunohistochemistry) PMID:15238523
- His3.3A: (spermatogenesis, northern) PMID:7557364; (adult stage, northern) PMID:7557364
- His3.3B: (adult stage, northern) PMID:7557364; (spermatogenesis, northern) PMID:7557364
- hop: (adult stage, RT-PCR) PMID:28094344
- HP1b: (adult stage, RT-PCR) PMID:22737079
- HP1c: (adult stage, RT-PCR) PMID:22737079
- HP1e: (adult stage, RT-PCR) PMID:22737079
- HP6: (adult stage, immunohistochemistry) PMID:19136464; (adult stage, RT-PCR) PMID:19136464
- Hr39: (adult stage, RNA in situ) PMID:18077584; (adult stage, in situ reporter) PMID:18077584
- htl: (pupal stage, in situ reporter) PMID:33542237
- hts: (adult stage, immunohistochemistry) PMID:14973292
- ifc: (adult stage, northern) PMID:9003299; (spermatogenesis, northern) PMID:9003299
- Imp: (adult stage, in situ reporter) PMID:18820448
- janA (janus A): (adult stage, in situ reporter) PMID:7700229; (spermatogenesis, in situ reporter) PMID:7700229; 1 more
- janB: (spermatogenesis, RNA in situ) PMID:2125114; (adult stage, immunohistochemistry) PMID:2125114; 2 more
- kat-60L1: (adult stage, RT-PCR) PMID:22915107
- Kdm5: (day 1 of adulthood, RNA in situ) PMID:20440302
- kel: (third instar larval stage, western) PMID:9118811
- kl-5: (adult stage, northern) PMID:8186464
- Klp61F: (adult stage, northern) PMID:1924306
- Klp67A: (adult stage, northern) PMID:1924306
- Klp68D (Kinesin-like protein at 68D): (adult stage, northern) PMID:1924306
- kmg: (adult stage, RT-PCR) PMID:28522526; (adult stage, western) PMID:28522526
- Kots: (adult stage, RNA in situ) PMID:22252300
- larp (La related protein): (adult stage, western) PMID:17951964
- Lasp: (adult stage, immunohistochemistry) PMID:18655828
- lbe: (pupal stage, in situ reporter) PMID:33542237; (adult stage, in situ reporter) PMID:33542237
- lectin-37Db: (adult stage, RT-PCR) PMID:16475980
- Lectin-galC1: (adult stage, RT-PCR) PMID:16475980
- Lgr3: (adult stage, RT-PCR) PMID:25064813
- lin-28: (adult stage, western) PMID:30713156
- lncRNA:CR44076: (spermatogenesis, RNA in situ) PMID:30249207; (adult stage, RNA in situ) PMID:30249207
- lncRNA:CR44308: (adult stage, RNA in situ) PMID:30249207; (spermatogenesis, RNA in situ) PMID:30249207
- lncRNA:CR45622: (spermatogenesis, RNA in situ) PMID:30249207; (adult stage, RNA in situ) PMID:30249207
- lncRNA:CR46011: (adult stage, RNA in situ) PMID:30249207; (spermatogenesis, RNA in situ) PMID:30249207
- lncRNA:CR46040: (adult stage, RT-PCR) PMID:36930573
- lncRNA:Hsromega: (adult stage, in situ reporter) PMID:8641048; (spermatogenesis, RNA in situ) PMID:8641048
- loco: (adult stage, RT-PCR) PMID:18387173
- loj: (adult stage, immunohistochemistry) PMID:22554671
- loopin-1: (adult stage, RT-PCR) PMID:21466698
- lov: (adult stage, RT-PCR) PMID:23620738
- Lpin: (adult stage, western) PMID:20977671; (adult stage, RT-PCR) PMID:20977671
- LS2: (adult stage, western) PMID:21406555
- mAcon2 (Mitochondrial aconitase 2): (adult stage, RT-PCR) PMID:18653731
- mars: (adult stage, western) PMID:15261830; (adult stage, RNA in situ) PMID:15261830; 1 more
- mav: (adult stage, RNA in situ) PMID:15238523
- MBD-like: (adult stage, northern) PMID:12068919
- mbf1: (larval stage, immunohistochemistry) PMID:15306851
- MCPH1: (adult stage, RT-PCR) PMID:17895363; (adult stage, immunohistochemistry) PMID:17895363; 1 more
- Mcr: (spermatogenesis, transcript expression); (adult stage, transcript expression)
- MED20: (spermatogenesis, transcript expression); (adult stage, transcript expression)
- Mef2: (pupal stage P6, in situ reporter) PMID:22841645; (pupal stage P7, in situ reporter) PMID:22841645; 1 more
- mei-S332: (adult stage, northern) PMID:7585942; (spermatogenesis, northern) PMID:7585942
- mei-W68: (adult stage, northern) PMID:9744869
- Met (Methoprene-tolerant): (adult stage, RT-PCR) PMID:21968404
- Mettl3: (adult stage, northern) PMID:21873203
- mfas: (adult stage, RNA in situ) PMID:15056610
- mfrn: (day 3 of adulthood, RT-PCR) PMID:20565922; (adult stage, RT-PCR) PMID:20565922
- Mgstl: (adult stage, in situ reporter) PMID:12324946
- mh: (adult stage, immunohistochemistry) PMID:28615282
- Mhc: (adult stage, northern) PMID:7669694; (adult stage, protein expression) PMID:7669694
- mia: (adult stage, RT-PCR) PMID:28094344; (adult stage, immunohistochemistry) PMID:17823958
- mil: (adult stage, immunohistochemistry) PMID:26549447
- mip40: (adult stage, immunohistochemistry) PMID:17403774
- mir-310: (third instar larval stage, in situ reporter) PMID:20615957
- ms(2)29F: (adult stage, in situ reporter) PMID:22543869
- Mst87F: (adult stage, in situ reporter) PMID:22984601; (adult stage, RNA in situ) PMID:15084455
- Mst89B: (adult stage, northern) PMID:9799434; (spermatogenesis, northern) PMID:9799434
- Mt2: (adult stage, western) PMID:18183295; (adult stage, in situ reporter) PMID:18183295
- mtSSB: (spermatogenesis, immunohistochemistry) PMID:1460464; (larval stage, immunohistochemistry) PMID:1460464
- Mucin-D: (adult stage, immunohistochemistry) PMID:10633855
- Myb: (pharate adult stage P8, RNA in situ) PMID:8943042; (pharate adult stage P15(ii), RNA in situ) PMID:8943042; 16 more
- Mzt1: (adult stage, in situ reporter) PMID:29983314; (pupal stage, in situ reporter) PMID:29983314
- Nap1: (adult stage, immunohistochemistry) PMID:26549447
- nclb: (adult stage, immunohistochemistry) PMID:21752937
- neb: (spermatogenesis, RNA in situ) PMID:9230081; (adult stage, RNA in situ) PMID:9230081
- Nemp: (larval stage, immunohistochemistry) PMID:32923640
- Nep2: (adult stage, RNA in situ) PMID:15554877; (spermatogenesis, immunohistochemistry) PMID:15554877; 2 more
- Nep4: (adult stage, immunohistochemistry) PMID:19880729; (adult stage, RNA in situ) PMID:19880729
- nesd: (adult stage, western) PMID:21187330
- Nhe1 (Na[+]/H[+] hydrogen exchanger 1): (adult stage, immunohistochemistry) PMID:18628302
- Nhe2: (adult stage, immunohistochemistry) PMID:18628302
- Ntf-2: (adult stage, RT-PCR) PMID:12871908
- Ntf-2r: (adult stage, RT-PCR) PMID:12871908
- Nup154: (adult stage, northern) PMID:10511559; (larval stage, northern) PMID:10511559
- Nup205: (adult stage, in situ reporter) PMID:18245337
- oaf (out at first): (spermatogenesis, RNA in situ) PMID:7768442; (third instar larval stage, RNA in situ) PMID:7768442
- orb: (prepupal stage P2, northern) PMID:1638994; (pupal stage P6, northern) PMID:1638994; 30 more
- orb2: (adult stage, western) PMID:21900268; (adult stage, RT-PCR) PMID:21900268
- ort: (adult stage, RT-PCR) PMID:16360945
- otu: (spermatogenesis, in situ reporter) PMID:1511891; (spermatogenesis, transcript expression) PMID:3132610; 4 more
- OXA1L: (spermatogenesis, RNA in situ) PMID:30249207; (adult stage, RNA in situ) PMID:30249207
- p24-1: (adult stage, immunohistochemistry) PMID:22554671
- papi: (adult stage, RT-PCR) PMID:21447556
- Past1: (adult stage, RT-PCR) PMID:19174465
- Pdcd4: (adult stage, RNA in situ) PMID:22252300
- pdm2: (adult stage, in situ reporter) PMID:24746817
- per: (adult stage, in situ reporter) PMID:10842219
- pes (peste): (third instar - cleared gut stage, RNA in situ) PMID:21948708; (wandering third instar larval stage, RNA in situ) PMID:21948708
- Pgant35A: (adult stage, northern) PMID:11925450
- Phf7: (adult stage, RT-PCR) PMID:22595675; (embryonic stage 17, RNA in situ) PMID:22595675
- PI31 (Proteasome inhibitor 31 kDa): (adult stage, RT-PCR) PMID:21529711
- PIG-T: (adult stage, in situ reporter) PMID:12324946
- Pka-C1: (adult stage, protein function) PMID:10451922
- Pngl: (wandering third instar larval stage, RNA in situ) PMID:20479940
- polo: (larval stage, northern) PMID:1660828; (spermatogenesis, northern) PMID:1660828
- porin: (adult stage, immunohistochemistry) PMID:12207222; (adult stage, RT-PCR) PMID:18686020; 1 more
- Porin2: (adult stage, western) PMID:15886041; (adult stage, western) PMID:18686020; 1 more
- Pp1-13C (Protein phosphatase 1 at 13C): (adult stage, RNA in situ) PMID:22252300
- Pp1-Y1: (adult stage, RNA in situ) PMID:20632030
- Pp1-Y2: (adult stage, RNA in situ) PMID:20632030
- PpD5: (adult stage, RNA in situ) PMID:20632030
- PpD6: (adult stage, RNA in situ) PMID:20632030
- PpN58A: (adult stage, RNA in situ) PMID:20632030
- Ppt1: (adult stage, protein function) PMID:12909364; (adult stage, northern) PMID:12909364
- PpY-55A: (adult stage, northern) PMID:8586649; (spermatogenesis, northern) PMID:8586649; 4 more
- PRAS40: (adult stage, RT-PCR) PMID:22264732
- prd: (adult stage, RNA in situ) PMID:15056610
- Prosalpha3: (second instar larval stage, in situ reporter) PMID:12421421; (third instar larval stage, in situ reporter) PMID:12421421
- Prosalpha6: (spermatogenesis, RNA in situ) PMID:30249207; (adult stage, RNA in situ) PMID:30249207
- Prosalpha6T: (spermatogenesis, RNA in situ) PMID:30249207; (adult stage, RNA in situ) PMID:30249207
- ProtA: (adult stage, RT-PCR) PMID:18653731
- ProtB: (adult stage, RT-PCR) PMID:18653731
- Prtl99C: (adult stage, western) PMID:26673329; (adult stage, RT-PCR) PMID:26673329; 1 more
- Psa: (adult stage, RNA in situ) PMID:11819115; (third instar larval stage, immunohistochemistry) PMID:11819115; 4 more
- qtc (quick-to-court): (adult stage, RNA in situ) PMID:10747058
- qua: (adult stage, northern) PMID:8044841; (spermatogenesis, northern) PMID:8044841
- Rab11 (Rab11): (adult stage, immunohistochemistry) PMID:18640060
- Rac1: (adult stage, RT-PCR) PMID:15169836
- RacGAP84C: (adult stage, RT-PCR) PMID:8654933; (adult stage, RT-PCR) PMID:15169836; 6 more
- RanGAP: (adult stage, immunohistochemistry) PMID:11702947; (adult stage, western) PMID:10073941
- RapGAP1: (adult stage, in situ reporter) PMID:12324946
- ras: (adult stage, transcript expression) PMID:7476879; (spermatogenesis, northern) PMID:7476879; 2 more
- Ras64B: (spermatogenesis, in situ reporter) PMID:8404533; (adult stage, in situ reporter) PMID:8404533
- Rbf: (third instar larval stage, immunohistochemistry) PMID:27974223
- Rbp4: (adult stage, in situ reporter) PMID:26443637; (adult stage, immunohistochemistry) PMID:9111341
- Rbp6: (adult stage, RNA in situ) PMID:23209605
- Rcd-1r: (adult stage, in situ reporter) PMID:22543869; (adult stage, RT-PCR) PMID:22543869; 1 more
- rdgB: (adult stage, in situ reporter) PMID:12324946
- Rh2 (Rhodopsin 2): (adult stage, RT-PCR) PMID:8901571; (spermatogenesis, RT-PCR) PMID:8901571
- Rm62: (adult stage, western) PMID:20196121
- RNaseZ: (adult stage, in situ reporter) PMID:23867108; (prepupal stage, in situ reporter) PMID:23867108
- Rop: (adult stage, in situ reporter) PMID:8404533; (spermatogenesis, in situ reporter) PMID:8404533
- RpL22: (adult stage, immunohistochemistry) PMID:21138957; (adult stage, western) PMID:21138957
- RpL22-like: (adult stage, immunohistochemistry) PMID:21138957; (adult stage, RT-PCR) PMID:21138957; 1 more
- rux: (adult stage, in situ reporter) PMID:17611222; (spermatogenesis, in situ reporter) PMID:17611222
- S-Lap1: (adult stage, RT-PCR) PMID:21466698
- S-Lap2: (adult stage, RT-PCR) PMID:21466698
- S-Lap3: (adult stage, RT-PCR) PMID:21466698
- S-Lap4: (adult stage, RT-PCR) PMID:21466698
- S-Lap5: (adult stage, RT-PCR) PMID:21466698
- S-Lap7: (adult stage, RT-PCR) PMID:18653731; (adult stage, RT-PCR) PMID:21466698
- S-Lap8: (adult stage, RT-PCR) PMID:21466698
- sau: (adult stage, western) PMID:24786584
- sbr: (adult stage, northern) PMID:20214956; (spermatogenesis, transcript expression) PMID:26621383; 1 more
- SCaMC: (adult stage, RNA in situ)
- SdhC: (adult stage, RNA in situ) PMID:30249207; (spermatogenesis, RNA in situ) PMID:30249207
- SdhCL: (spermatogenesis, RNA in situ) PMID:30249207; (adult stage, RNA in situ) PMID:30249207
- Serinc: (adult stage, RT-PCR) PMID:15169836
- sesB: (adult stage, RT-PCR) PMID:20009008
- shi: (adult stage, transcript expression) PMID:1478960; (spermatogenesis, transcript expression) PMID:1478960
- Smn: (adult stage, immunohistochemistry) PMID:21490958
- Smyd4-2 (SET and MYND domain containing, class 4, member 2): (adult stage, northern) PMID:19556896
- Snmp1: (third instar - cleared gut stage, RNA in situ) PMID:21948708; (wandering third instar larval stage, RNA in situ) PMID:21948708
- Snmp2: (third instar - cleared gut stage, RNA in situ) PMID:21948708; (wandering third instar larval stage, RNA in situ) PMID:21948708
- Sod1: (adult stage, immunohistochemistry) PMID:15019982; (larval stage, immunohistochemistry) PMID:15019982; 1 more
- Sox100B (Sox100B): (embryonic stage 15, immunohistochemistry) PMID:19339815
- Sprn: (adult stage, western) PMID:25265054; (adult stage, RT-PCR) PMID:25265054
- Sry-beta: (third instar larval stage, in situ reporter) PMID:7700229; (adult stage, in situ reporter) PMID:7700229; 1 more
- Start1: (adult stage, RT-PCR) PMID:14745013
- Ste12DOR: (adult stage, in situ reporter) PMID:22425977; (spermatogenesis, in situ reporter) PMID:22425977
- stg: (adult stage, transcript expression) PMID:1606618; (spermatogenesis, transcript expression) PMID:1606618
- stil: (third instar larval stage, immunohistochemistry) PMID:10101125
- Su(var)205: (adult stage, RT-PCR) PMID:22737079
- Syp: (adult stage, western) PMID:23213441
- Tab2: (adult stage, in situ reporter) PMID:12324946
- Taf1: (adult stage, immunohistochemistry) PMID:17823958
- Taf4: (adult stage, immunohistochemistry) PMID:17823958
- Taf5: (adult stage, immunohistochemistry) PMID:17823958
- Taf9: (adult stage, immunohistochemistry) PMID:17823958
- Tbce: (adult stage, western) PMID:23121292
- Tbp: (adult stage, immunohistochemistry) PMID:17823958
- tbrd-1: (adult stage, RNA in situ) PMID:23213453; (adult stage, immunohistochemistry) PMID:23213453
- tbrd-2 (testis-specifically expressed bromodomain containing protein-2): (adult stage, RT-PCR) PMID:25251222
- tbrd-3: (adult stage, RT-PCR) PMID:25251222
- Tfb1: (adult stage, in situ reporter) PMID:12509240
- TfIIA-S: (adult stage, RT-PCR) PMID:25251222
- tgy: (adult stage, RNA in situ) PMID:18985719
- tHMG1: (adult stage, RT-PCR) PMID:25464903; (adult stage, in situ reporter) PMID:25464903
- tHMG2: (adult stage, RT-PCR) PMID:25464903
- Thor: (third instar larval stage, northern) PMID:10811906
- tilB: (adult stage, RT-PCR) PMID:20215474
- tim: (adult stage, in situ reporter) PMID:10842219
- toc: (adult stage, in situ reporter) PMID:8224815; (spermatogenesis, in situ reporter) PMID:8224815
- Tom20 (Translocase of outer membrane 20): (adult stage, RNA in situ) PMID:15304338
- Tom40: (adult stage, RNA in situ) PMID:15304338
- tomb: (adult stage, mass spec) PMID:17403774; (adult stage, RT-PCR) PMID:17360778
- tomboy20: (adult stage, RNA in situ) PMID:15304338; (spermatogenesis, RNA in situ) PMID:15304338
- tomboy40: (spermatogenesis, RNA in situ) PMID:15304338; (adult stage, RNA in situ) PMID:15304338
- topi: (adult stage, mass spec) PMID:17403774; (adult stage, RNA in situ) PMID:15084455
- Tpl94D: (adult stage, transcript expression) PMID:27512614; (adult stage, immunohistochemistry) PMID:25464903; 1 more
- tra2: (adult stage, in situ reporter) PMID:2116360; (adult stage, northern) PMID:2116360
- Trf: (spermatogenesis, RNA in situ) PMID:8429912; (adult stage, RNA in situ) PMID:8429912
- trol: (adult stage, in situ reporter) PMID:22841645
- Trp1: (spermatogenesis, northern) PMID:7957091; (adult stage, northern) PMID:7957091
- trsn (translin): (adult stage, immunohistochemistry) PMID:17275950
- trx: (day 1 of adulthood, RNA in situ) PMID:20440302
- TrxT (Thioredoxin T): (adult stage, RNA in situ) PMID:14579129; (adult stage, RT-PCR) PMID:15084455; 1 more
- Tsf1: (adult stage, immunohistochemistry) PMID:35781032
- Tssk: (adult stage, in situ reporter) PMID:22984601
- Tudor-SN (Tudor staphylococcal nuclease): (adult stage, immunohistochemistry) PMID:26808625; (adult stage, western) PMID:26808625
- twe: (adult stage, RNA in situ) PMID:1286615; (adult stage, RNA in situ) PMID:15084455; 2 more
- tws: (pupal stage, transcript expression) PMID:8382567; (spermatogenesis, transcript expression) PMID:8382567; 1 more
- U2A: (adult stage, immunohistochemistry) PMID:27035939
- Ube3a: (adult stage, immunohistochemistry) PMID:27232889; (spermatogenesis, immunohistochemistry) PMID:27232889
- Ubi-p5E: (adult stage, RT-PCR) PMID:22135190
- uri (unconventional prefoldin RPB5 interactor): (adult stage, RNA in situ) PMID:18412953
- vas: (adult stage, RT-PCR) PMID:14973292; (adult stage, protein expression) PMID:2384213; 1 more
- Vha68-3 (Vacuolar H[+] ATPase 68kD subunit 3): (adult stage, RNA in situ) PMID:15855386
- VhaPPA1-1: (adult stage, RNA in situ) PMID:15855386
- vis: (adult stage, western) PMID:12756170; (adult stage, northern) PMID:12756169; 1 more
- vret (vreteno): (adult stage, western) PMID:21831924
- WDY: (adult stage, RT-PCR) PMID:18660539
- whip: (adult stage, RNA in situ) PMID:20010932
- wuc: (pharate adult stage P12(i), RT-PCR) PMID:21570388; (pharate adult stage P9, RT-PCR) PMID:21570388; 29 more
- xmas: (adult stage, northern) PMID:29779104; (adult stage, western) PMID:29779104
- Yp3: (adult stage, RT-PCR) PMID:25251222
- yuri: (adult stage, western) PMID:18477609
